Prostate_John-Aryankalayil09_2212genes
Homo sapiens, GeneSigDB

Table S3 Differentially expressed genes showing > 2 fold changes and p<0.01 for 1.5 mM ibuprofen

Tissue: Prostate
Study organism: Human
Platform: Codelink_Human_Whole_Genome
Source paper: PMID 19139136, TableS31

Genes (1615):
NUP85, SEC14L3, SYNGR3, GRB14, CD47, ASB9, KCNK15, SRA1, SLC17A9, CPLANE2, TYRP1, ARX, SNX16, ERO1B, HAS2, PACSIN1, TGM4, DLL4, BEX4, MTX3, SKP2, SESTD1, OR2A7, NEBL, DENND2D,
COL4A2, PLAU, NRM, PRADC1, DCAF10, ARK2N, HECW2, ADCY1, CEP55, B3GNT1, RHCE, ZNF43, TIPE1, KIF14, SKP1, MAB21L4, MAP2, ICOSLG, DHTKD1, MYH3, KDM7A, SLC10A7, EGFR, RNF39, NUP205,
FGFBP1, ACOX2, ESCO2, FANCD2, KCNMB4, SEPHS2, ADORA1, SORBS2, ZNF248, NRP1, ZNF221, C1GALT1, TRIM34, MBOAT2, PTGFRN, S100A9, CYSTM1, LHFPL5, FBLN1, ZBTB7B, BDKRB1, KLKB1, COL27A1, LGALS3BP, CTNNA3,
MED14, KIF1A, SEPTIN3, INKA1, TONSL, ZNF620, CDC25C, STX7, TACC3, TES, ZFP41, CENPE, FOXB1, STEAP3, SERTAD1, TGFB3, GK, RALGAPA1, LRP8, MYO7B, SERPINB9, TGM2, SEMA3F, MCPH1, IQGAP3,
SHANK3, UBE2T, CISD1, INHBE, CDKL3, RAMP1, ABCA13, CHN2, ERN1, GTSE1, P3H3, BARD1, IGSF10, TTPAL, NAGS, FAM120C, SETDB2, MIA2, FRMD6, WARS1, IDI1, SERPINB2, DMGDH, PODXL, GPR153,
MYBL2, JARID2, MFAP3L, TNS2, GMPPA, DAPP1, TSC22D1, KIF23, SLC1A3, CA9, CDCA5, TRIM25, ACAA2, SEPSECS, ATAD5, RPL26, DNMT3B, INTU, ZNF557, PCDH15, MKX, MSMO1, BEGAIN, PPP1R36, EBP,
NFIA, AQP10, IL33R, LTA4H, SCD, VANGL1, FAM20C, TLX2, SMC2, PRC1, CCDC6, NAV1, VCL, PYROXD1, CAB39L, RHOU, HTR1B, ZNF222, BLM, ALKBH3, TUBGCP5, POLR3C, APH1B, GINS4, ZNF480,
HGSNAT, GSDMC, ELOVL4, TRAPPC6B, GBP5, PXK, APBA1, SLC7A8, FZD4, FSTL3, SLC39A11, SHISA5, SIRPG, PIK3R1, SPDEF, FUT3, INSYN2B, C9orf50, TEP1, TMEM45B, PDE6H, AP2B1, NPY4R, IL17D, ZFAND2A,
RPP40, DNAAF11, SCN3B, PIF1, ETV4, SNRNP48, SARS1, IL6, TM4SF1, WIPF3, CLDN15, VEGFC, LHX6, TTLL7, C1orf21, FAM110B, ZFPL1, E2F1, SIRPB1, SH3TC2, ABCB1, APOOL, AC023024.1, MMS22L, MPHOSPH9,
POLE2, DMRT3, ZNF679, PPFIBP1, SERPINA1, GAS6, PHLDA3, ZNF202, EIF1AX, PAPPA2, IFT46, SNORC, LANCL1, NPL, SF3B3, SYNM, XRN1, SIPA1L1, DNPH1, SAA2, PRKAA2, MRGPRX3, WWTR1, SYNE2, KHDRBS3,
TTF2, HUS1, PRDM5, GDF15, UBL4A, SLC37A4, GUCA1C, CD55, GALNT6, HHIPL2, H2AZ2, KIF11, ELMOD2, PDGFB, CCNB2, GRINA, CDRT4, P2RX3, PRODH, TLN2, POU2AF1, NDC80, ETNK1, TRAK1, WDR25,
ZBED2, DUSP19, TAF1A, POLA2, AC008074.1, MARCHF1, DHRS3, RPA1, CENPI, INSIG1, ALOXE3, ZNF311, SHROOM4, CTNNBIP1, HSP90AA1, FUCA1, TCEA3, ODAD4, SPINK1, PDS5B, PDCD6IP, UBE2C, OSGEPL1, CTSS, HMGCS2,
RMI2, MAFF, REPS2, ARRDC3, PARP11, MCCC2, CENPF, SRSF2, FUT8, TMEM125, CFAP157, KLK10, CKAP2, TYMP, LRRC55, H1-0, NUCKS1, GRAMD1B, USP53, FGF1, VPS8, ANGPTL6, SIPA1L2, ANG, GPATCH2,
RGS7, JHY, SAT1, COXFA4L2, UBAP2L, GGACT, SUPT3H, LATS1, STMN1, LAMP3, MASTL, AMDHD2, RBL1, DIRAS3, NMU, TSC1, TK1, YJU2B, CENPN, DMTN, ISG20, CD83, SPAG5, ZNF226, PCDH1,
LRRC49, NEURL1B, CLGN, NCAPG2, NIPAL2, SYNJ2, RPS6KL1, TTK, ITFG2, ASF1B, MACROD2, SLC22A14, NECTIN1, CCDC174, SH3RF1, LEPR, GPAT3, TRIM36, ZNF746, P2RY6, EFHD2, VOPP1, TNFRSF6B, KAT2A, KIZ,
ERCC6, MAMLD1, RTCA, PCLAF, ADRA1D, TENT5A, PHACTR2, TNFAIP6, TATDN3, INCENP, PTER, ZPR1, TMEM8B, ZNF461, APOBEC3D, SGO1, ZNF44, SCARB1, VRK2, PDE4B, RRM2, HEMK2, NGF, SMAP1, ZHX3,
UACA, APOBEC3C, TGIF1, ZNF343, FERMT2, STS, WEE1, ACBD4, MDM4, SACK1D, ETV1, GLCE, AC004381.6, IL7R, SIRPA, FOXM1, IPMK, JKAMP, CBR3, ATP6V0A1, TP53INP1, LAT, DACT1, ZNF460, RBP7,
PLA1A, LATS2, LAPTM5, SERPINB4, OLFML3, RGS16, COG5, CMTM7, CD302, KMT5B, FILIP1L, ADAMTS5, PROM2, IL10RA, FYN, HSD17B3, SREBF2, ADGRF1, CCDC93, SMC4, ATE1, RBMS3, ZNHIT2, CCNB1, DYNC2LI1,
NUCB2, ZNF488, PAN3, CXCL3, IL12A, H2AC18, WDR33, SQLE, CD276, DGCR8, DTL, RNF14, JOSD2, SPARCL1, NUF2, SPIRE1, PHF12, KLF6, H4C15, CDON, FAM24B, GAS2L1, PIK3C2A, KCNJ15, KCNMA1,
AKNA, NTNG1, PGLYRP4, ADGRA3, ZNF786, UVRAG, ADGRG6, RBM11, SNX18, NMRK1, UNKL, GSDMB, KLF3, CKS2, NEK2, AGPS, MRAS, BEX2, PNRC1, DYRK4, SLC35D2, ZNF571, DTNBP1, KIF22, GGT5,
TNKS, ISM2, ROBO3, GADD45B, CRYZ, SEC11C, APOBEC3B, FGD4, C21orf91, PADI2, OTULIN, RBM14, ZNF253, GTPBP2, MDH2, SCG5, AMMECR1L, NCF2, CYP46A1, CCDC15, OLAH, SLC3A2, RGS7BP, KNTC1, MCC,
SGO2, SLC12A6, STX4, TTC28, WRN, HMGCR, ARL6IP5, STX5, ATG101, RUMY2, FSD1L, PMP22, MBD1, BIRC5, H2BC8, FAABTP, MALL, MEF2C, PCBP3, FAIM, SSH2, AAK1, MUC5B, C6orf47, SPRR1B,
ST3GAL5, RIOK2, STX11, CHI3L2, RCBTB2, CTDSPL, GATA6, TOLLIP, SNTB2, TMEM187, VNN1, ICA1, SDR39U1, BRI3BP, STRA6, AC007405.7, CHAF1A, CDCA2, ADCY6, PRDM4, ESPL1, IDUA, POLD1, KCNK13, GABPB1,
H2AC13, TMEM97, RAB6A, TBL1XR1, LAMA1, TTLL6, FOXR2, PADI3, NCAPG, SMAD3, PHF19, GALNT18, FTH1, PC, PPP2R2C, BDKRB2, GTF2H1, DEPDC1B, CLCN5, DENND2B, FNBP1, RBIS, BBOF1, ZNF48, ZNF841,
FANCA, MLPH, HSBP1L1, RAC2, BORA, ZNF75A, ADCK2, TEC, PDK3, PRAME, SPHK1, DPP4, SHROOM2, PGBD4, HINT3, CENPK, KNDC1, CCNA1, ZWINT, SENP5, GPR19, BTG1, SPC25, ITGBL1, PABPC1L,
GLA, C20orf141, TMEM45A, YBEY, HAS3, FHIT, CRABP2, XBP1, PTPDC1, ESRRB, ACAD11, TMEFF1, F13A1, ENOSF1, ADRB1, FEN1, DRD5, KIF20A, CHST4, COBLL1, DMWD, HYDIN, AC007000.1, CDC37L1, IL17RB,
SPC24, LRRC2, CNST, TP53I3, MACO1, COL13A1, NMI, GOLT1A, RBMS1, SPRR2A, RUSC2, C5orf24, DEFB119, CTNND2, ACAP3, GOSR2, MYH10, NUSAP1, PLEKHG1, DERL2, UHRF1, PABPC1, UST, CUL4B, ZCCHC7,
ASPH, FSCN1, ZNF596, DUT, H3C4, ACBD5, MCM7, TOP2A, NPR1, TTC33, OPN1SW, ZNF630, AKIRIN2, RAD51, LYPD6, KLF4, SGPL1, ANPEP, SEC23B, POLR3F, FAM199X, SAA4, SOWAHD, NRGN, ZNF793,
LRP1, CGGBP1, ANKRD11, SRP19, NEMP1, ELL2, KANK3, SKA3, KLK6, TNS3, RNF6, SCNM1, BCAS4, RETREG1, TIGD2, PTTG1, RNF150, IREB2, HYCC1, FGF12, ITPA, ZNF613, TTLL11, BHLHE41, ARMCX2,
S1PR5, TMEM216, NAGA, SLC6A16, THRB, CRACR2B, HMGB3, TICRR, TRIB1, AURKA, IFIT1, MUC6, PRSS16, NME6, SSPN, SIK3, GALNT12, RCAN1, ZNF669, TRIP11, SLCO4A1, STK17B, ZFP36L1, F8A1, CENPA,
DSC2, COL5A2, LMAN2L, ASAH2, MYLIP, ARHGAP32, DHFR, CFAP263, SQSTM1, ASPM, PTK6, UNC5B, IFT43, RALA, TMPO, AC005280.1, HFE, RACGAP1, TUBE1, MGAT4B, TP53I11, NCAPD3, ACYP2, SUN1, PPIL6,
IGFBP4, TULP4, LMNB1, ATF3, ATP2A2, SEMA6B, MAP1LC3B, FRY, ADARB1, HDAC9, ATOSB, DNAL1, MB, BATF3, BTD, FSTL1, NES, TKTL2, GPC1, PTGIS, TEDC2, MCTP1, SGCG, ARHGAP19, DYRK3,
RAD54B, AP5Z1, RBKS, KLF2, CACNA1F, PSENEN, STRN, PIGK, GDAP2, TC2N, GPC6, RELB, TRAIP, CALCB, SERPINB8, E2F2, OSBPL6, ARID5B, TMIE, WDR76, IL33, MTFR2, AP1S1, MLH3, ULK4,
ZNF408, TIGD7, SLC25A12, PCDHB8, SNX24, NREP, CNKSR3, PRKAR1B, SLC6A2, SERPINA5, SLC26A11, E2F5, CENPB, IBTK, PLAT, YKT6, RNF26, HMOX1, DSCC1, EFCAB6, ZIC5, CHRNB1, RAB3IL1, NAB1, PPM1A,
C7, NSFL1C, CYP26B1, GFER, KLHL5, AC104650.1, NCAPH, CYP4X1, PREPL, EIF4EBP2, ACACB, ATAD2, POLR3D, TENT5B, SCARA3, CALCRL, TGFB1I1, MCM5, SNX15, HRK, ASB2, S100A8, TMEM248, POLH, H4C8,
RUNX2, KLK15, GNG11, ARL14, FERRY3, ALG6, SMIM14, PDHA1, SPEF2, ADCY2, SLC25A40, HMMR, CYP2F1, RBBP7, MMP3, SIGLEC15, CDV3, KRT17, CCNI2, STC1, FTHL17, DHRS9, ATP1B1, MCM2, TPPP3,
ZNF593, FUT6, SLC22A15, ZNF239, COL4A6, THBS1, CXCR3, QTMAN, RAD21, SLIT2, DDB2, ARMCX3, AL096870.1, IGDCC4, CSGALNACT2, HOXB13, SMTN, RDH10, FUT1, CARD10, NDC1, SERP1, PLIN2, ZNF616, SHISA4,
ACTR8, MCM10, ACAT2, WIPI1, RCAN2, SWT1, RAB30, H2BC13, ITGB3BP, TLK2, SH3RF2, RNF180, TRIB3, CIDEC, HSD17B14, CALML6, GINS2, MXD1, EPN3, GNG2, E2F8, ZNF558, CLDN11, NMNAT1, PLK1,
AIF1L, TIPARP, COL4A3, PPP1R15A, ADPRM, SGK3, PTGES, TGFB2, NSMAF, FAM111A, CNBD2, UPP1, INTS6, CBX5, PXDC1, LONRF3, MSH2, NKD2, PLP1, CALCOCO1, SBF1, TMOD3, NEK3, ANLN, AKR1B1,
EIF1B, SYBU, CDCA3, LRRC45, CDCA7, DNAJC1, CLDN23, KDM5A, RORA, RCCD1, CRYAB, CFAP300, TNNT2, GPSM2, UNG, TAB3, S100A4, AKR1C3, ZEB1, ENPP1, PLPP5, TYRO3, ERCC6L, ARHGDIB, VASH2,
SYT1, CD9, SHMT1, ID3, HEMGN, RBFOX2, ZNF707, YAP1, ZNF329, FANCM, CPNE6, STC2, MED24, FLRT3, WNT11, ARRDC4, MXD3, AURKB, TXNL4B, IKBKE, GEM, S1PR3, SKA2, RRAS, MORC2,
PRELID3A, ARNT, NLRC3, DRC8, SDSL, APLN, CDKN1A, ABITRAM, CDK1, AREG, KANSL1L, MIS18BP1, ZNF747, UBE2N, SLFN5, TPX2, ARRB1, PIMREG, KLC3, C17orf67, MERTK, PRAC1, MCM3, ZNF189, SAT2,
PIK3R4, TRHDE, PTPRU, CGNL1, DNAAF4, HEY1, UNC5CL, RRM1, DRD4, SPON2, PIKFYVE, DUSP2, GLIPR1, ZCCHC9, ANK2, RAD54L, CNIH3, ZNF622, IKZF5, NLGN4Y, NASP, CDC7, XRCC2, ITCH, PGAM1,
CHAC1, ZNF134, TCN1, KIF15, ZNF614, CBR4, RFC5, ABL2, MED18, C1QTNF2, CD109, PPP2R5D, TACC1, CDC20, SUV39H1, ARFGAP3, CD8A, ZNF24, UCN, HSPBAP1, PLPP3, NIPAL1, ZXDA, ZBTB34, SETD9,
UBE2H, SH3BGR, TNFRSF12A, SERPINI1, SLC35D3, IRF7, RPS6KA6, SPESP1, SIKE1, BBS5, CCNF, PFN4, MCF2L, CYP27B1, DHX33, GPR4, WDR41, MGLL, NALF2, PIP4K2A, SCNN1A, NEIL3, KRT14, EMP3, FGD6,
CTSV, SORL1, TMCO4, SGTB, RNASE4, VILL, CCNO, ADGRL1, TGFBR2, CEBPD, CRYBB2, NEURL2, C2orf15, ZNF14, DPYD, CDK2, DCXR, MSRB3, H2AZ1, RRAGC, SESN2, APOBEC3G, BROX, FAT4, TMEM14A,
FAM114A2, HSD11B1, ZNF653, PDE4DIP, TMEM109, F2R, GPI, NUP58, ZP3, EIF4E2, SIRPD, ASTN1, CLEC4A, PSRC1, SMC1A, INKA2, ZNF432, SMURF2, PIK3C2B, SUDS3, RANGRF, NEK11, CCNA2, FABP6, SERPINE1,
LRRC23, AD000671.1, ZC2HC1C, TREX1, PRKDC, NFKBIB, POLD3, POP1, KCNMB3, PCSK9, CMTM5, KRCC1, ARHGAP11A, SLC46A1, PTPRN2, RNF145, KYAT1, PGPEP1, HTRA3, JAML, C1GALT1C1, MGP, ABCD1, EPC1, TFCP2L1,
NRROS, ALPK3, CARHSP1, NLRP1, SUN2, PCDHGA5, KANK2, ZNF334, GABRB3, FOXD3, NT5DC4, LGALS8, MIS12, S100P, DYNLT3, MAD2L1, ADGRL3, ADAM21, GMNN, AVEN, FAT1, TLCD5, SLC10A1, NDE1, COQ8B,
KIF2C, ASIC4, RUBCNL, KLF11, SRSF11, RBM12, DUSP1, PPP1R9A, HOXD13, ZBTB21, FADS2, SUSD3, NEURL1, PADI4, STIL, MSANTD4, SEPTIN5, LOXL1, PRSS23, CREB3L2, CLDN1, IP6K1, CAMK2D, NUDT21, AVPI1,
MOSPD1, MGAM, CYB5R2, SUN3, PHB1, MAGED1, CLBA1, SEMA4B, BUB1, DLC1, HID1, RND3, SKIC8, SPRY1, RRAGD, PYROXD2, DMRT1, TMF1, FOXD1, KRTAP4-7, FABP3, INSC, PTX3, OPHN1, DLGAP5,
RMI1, UBE2L3, CD2BP2, TNFAIP3, N4BP2L2, LCA5L, DLK2, COL4A5, LPCAT4, RNF32, CHEK2, TUBB, CFAP210, MYL9, NLGN2, ANKRD24, DENND5B, ITK, ZXDB, LGR4, CRB3, GADD45A, ACSS1, CMKLR2, C1orf50,
SEMA5A, COL6A3, FOXA2, OLFML2A, DEGS2, COX8C, SERPINA3, ENOX2, NSD2, KISS1R, MAP1B, SLC16A10, SHCBP1, NFKBIL1, ASB7, SPX, DDIAS, SLC37A2, PTPN22, SNX8, PTGS2, PCGF1, EIF5A2, CDKN2C, ELAVL2,
ICA1L, SEMA3B, CCDC171, DENND3, PHLDA1, KNL1, WDR19, KIF27, HROB, CCDC112, PPT2, FDFT1, C1QTNF6, ZMIZ1, PKMYT1, NPTN, CLINT1, SRPRB, GMPPB, CDK13, MGME1, WNT7A, GAD1, CCN3, CHCHD4,
USE1, SRCAP, LOX, DEPDC1, CDIP1, LFNG, CLEC2L, DENND2A, PANX2, CDT1, NALF1, TET3, LINC03124, S100A14, CTAG1B, SNX9, CIT, ZNF618, REEP1, RBSN, UBQLN1, BRAP, CXCR5, SYNPO, CABCOCO1,
ANKRD22, ZSWIM8, PMAIP1, TTC17, NFIL3, C18ORF21, CNTNAP3B, TMC4, STRIP2, ZNF37A, PIBF1, ZNF32, TNK2, SMAD6, GSG1, PAFAH1B1, TPK1, TMSB15A, FLT3, CBLC, AGO3, CTH, DDR2, PBK, USP30,
PRKAB2, RGS10, RTN1, RAD51AP1, GPR87, HNRNPR, SLC35B3, ITGB4, SLC8A3, RAB8B, CTSC, SP100, PLK3, FUT7, MAP6, VMA12, TUFT1, CARD16, LENG1, ZMYND12, ZFX, PHYH, PRR5L, MCM4, ARHGEF39,
TRIP13, FTSJ1, TMEM116, CLIP4, POGLUT3, DHCR7, FICD, PIGN, C21orf58, SNAI2, PTBP1, KCNN4, FOXC1, MEF2D, IRF2BPL, FANCB, PDZD7, H2BC21, CCDC9, RC3H1, AHR, LOXL2, NR2F1, KLHL24, H2BC5,
GNG4, C1orf54, FOXD4L3, ENTREP1, KLHL29, GCNA, ZNF333, MCTP2, ARSI, DHH, ARL6IP1, TRPV3, ZNF664, NCAPD2, KIF4A, PAWR, YAF2, GP1BA, FIRRM, HLA-DMB, NCOA1, ARL5B, IQCC, WDHD1, GFPT1,
CAPN5, ZNF442, ORC6, GAL3ST1, TROAP, WNT9A, RAPH1, ZNF676, CYTH4, KDM4C, SRSF3, ORC1, PTBP3, HAPSTR1, NCKAP1L, PLA2G7, BNC2, TMEM53, DDHD1, RAB4B, KPNA2, CD44, SPOCD1, MPRIP, RASAL2,
GORAB, FER, ODAD3, RAB33A, MND1, CASP4, GTPBP1, CNTNAP2, RNF113A, LTB, ADAM19, TENM2, MYO9A, TMOD2, FBXO42, ZNF600, CDH7, RALGPS2, MYCL, KRT15, ACSM3, CSRNP1, ZFP36, ECM2, SERPINA6,
AARSD1, DSN1, TXNIP, CDCA8, MNX1, NIBAN1, ZNF778, PLEKHH2, SOX30, LAMA5, OTULINL, STEAP4, SF3A1, ANKRD45, RIPOR3, CLEC2B, PHLDB3, SETX, YPEL5, SEC22B, AHNAK, MED10, RLIG1, AKR1B10, APOL6,
TAGLN, CHIC2, TUBB2B, PKIB, ABCC9, HNF4G, DUSP3, TRIB2, CDH11, CCDC77, RIOX2, SLC1A5, PTPRJ, MDM2, TCEAL3, CSTB, PLK4, SLC41A2, GABARAPL1, SAA1, PLXNA1, MYO5A, FBXO16, KCNH5, ANP32E,
FPR2, FOXRED2, ACVR2A, BUB1B, WDR45, BARX2, SDHA, FTMT, TNFRSF11B, STK32A, TCF7, RIPPLY3, ZNF285, PLAC9, PMM2, NACC2, USP13, ATP2B1, GADD45G, PGM3, PODXL2, POC1A, SFTPA1, DLL3, DKK1,
IFT38, ANO1, BRINP2, C1orf116, EAF2, DNAJB9, RBM33, RLIM, ACKR3, OIP5, CENPC, SAMD15, CMBL, ZSCAN29, P2RX5
